Organism: Danio rerio
Source: FishEnrichr library GO Biological Process 2018
Set type: genes annotated to a Gene Ontology biological process

Genes (48):
atxn3 babam1 bap1 brcc3 cyld cyld2 cyldl eny2 josd1 josd2 mindy1 mindy2 otub1a otub1b otud5a otud6b otud7b otulina otulinb psmd14 si:dkey-37f18 stambpa stambpb stambpl1 tnfaip3
uchl1 uchl3 uchl5 usp12a usp13 usp18 usp20 usp25 usp28 usp3 usp30 usp33 usp37 usp40 usp44 usp46 usp47 usp7 usp8 wdr48b yod1 zranb1a zranb1b

Gene list: protein deubiquitination (GO:0016579)
